Organism: Rattus norvegicus
Source: miEAA, GO Annotations indirect mature

microRNAs (1):
rno-miR-200a-3p

microRNA set: metanephros morphogenesis (GO:0003338)
